Relations of Homo sapiens GNGT1 in MSigDB transcription factor motif sets, through Pathway Commons

GNGT1 has its expression controlled by POU3F2; TCF3.